# peptide pheromone export by transmembrane transport

Organism: Schizosaccharomyces pombe
Source: Gene Ontology annotations
Aspect: biological process
Evidence codes: IMP mutant phenotype

The directed movement of a peptide pheromone across a membrane and out of a cell.

Genes annotated directly (1):
- mam1 (M-factor transmembrane transporter Mam1): involved in, IMP PMID:16288715; IMP PMID:9236781

Identifier: GO:0090539
Synonyms: peptide pheromone export by membrane transport
Parent terms: is a peptide pheromone export; is a export across plasma membrane
